Organism: Homo sapiens
Source: Harmonizome dataset DGIdb Drug Targets 2026
Set type: drug
Association: protein-drug associations by data aggregation and curation
Measurement: association by data aggregation

Genes (15):
ABL2, TEK, MAPK11, HCK, MAPK13, MAPK12, MINK1, FYN, LYN, ABL1, MAPK14, FLT4, FLT1, FGFR1, KDR

Gene set: PEXMETINIB
Link: https://dgidb.org/results?searchType=drug&searchTerms=PEXMETINIB
